PMC7817624 F1
Homo sapiens, Enrichr library PFOCR Pathways 2023

Study: PMC7817624
Set type: genes read from a pathway figure of a published paper
Resource: https://pfocr.wikipathways.org/

Genes (9):
- ACLY (ATP citrate lyase)
- FASN (fatty acid synthase)
- GLS (glutaminase)
- HIF1A (hypoxia inducible factor 1 subunit alpha)
- LDHA (lactate dehydrogenase A)
- MTOR (mechanistic target of rapamycin kinase)
- MYC (MYC proto-oncogene, bHLH transcription factor)
- PKM (pyruvate kinase M1/2)
- SLC1A5 (solute carrier family 1 member 5)
